microRNA set: TMEM33
Species: Homo sapiens
Database: miEAA, NPInter mature

microRNAs (59):
hsa-miR-3138, hsa-miR-1225-3p, hsa-miR-155-3p, hsa-miR-548d-3p, hsa-miR-1265, hsa-miR-583, hsa-miR-328-3p, hsa-miR-548g-3p, hsa-miR-766-3p, hsa-miR-126-3p, hsa-miR-615-3p, hsa-miR-124-3p, hsa-miR-221-3p, hsa-miR-7153-5p, hsa-miR-187-3p, hsa-miR-889-3p, hsa-miR-449c-3p, hsa-miR-548x-3p, hsa-miR-139-3p, hsa-miR-146b-3p, hsa-miR-337-3p, hsa-miR-1305, hsa-miR-708-3p, hsa-miR-1267, hsa-miR-367-3p,
hsa-miR-301a-3p, hsa-miR-1283, hsa-miR-299-3p, hsa-miR-191-3p, hsa-miR-485-3p, hsa-miR-23c, hsa-miR-301b-3p, hsa-miR-3123, hsa-miR-371a-3p, hsa-miR-146a-3p, hsa-miR-34b-3p, hsa-miR-551b-3p, hsa-miR-145-3p, hsa-miR-23b-3p, hsa-miR-3180-3p, hsa-miR-23a-3p, hsa-miR-616-3p, hsa-miR-488-3p, hsa-miR-136-3p, hsa-miR-4291, hsa-miR-130a-3p, hsa-miR-490-3p, hsa-miR-510-5p, hsa-miR-5195-3p, hsa-miR-373-3p,
hsa-miR-4277, hsa-miR-103a-2-5p, hsa-miR-214-3p, hsa-miR-133b, hsa-miR-466, hsa-miR-6884-5p, hsa-miR-513a-3p, hsa-miR-761, hsa-miR-602
